Gene set: BIRC6
Species: Homo sapiens
Database: Harmonizome dataset Pathway Commons Protein-Protein Interactions
Description: baculoviral IAP repeat containing 6. This gene encodes a protein with a BIR (baculoviral inhibition of apoptosis protein repeat) domain and a UBCc (ubiquitin-conjugating enzyme E2, catalytic) domain. This protein inhibits apoptosis by facilitating the degradation of apoptotic proteins by ubiquitination. [provided by RefSeq, Jul 2008] (NCBI Entrez Gene Database, 57448)
Link: http://www.ncbi.nlm.nih.gov/gene/57448
Set type: interacting protein
Association: protein-protein associations from low-throughput or high-throughput protein-protein interaction data
Measurement: association by data aggregation

Genes (41):
- AKAP9 (A-kinase anchoring protein 9)
- ANAPC11 (anaphase promoting complex subunit 11)
- AURKB (aurora kinase B)
- BIRC5 (baculoviral IAP repeat containing 5)
- CASP3 (caspase 3)
- CASP6 (caspase 6)
- CASP7 (caspase 7)
- CASP8 (caspase 8)
- CASP9 (caspase 9)
- CCNA2 (cyclin A2)
- CDC27 (cell division cycle 27)
- CDK1 (cyclin dependent kinase 1)
- CSNK2A1 (casein kinase 2 alpha 1)
- DIABLO (diablo IAP-binding mitochondrial protein)
- EPS15L1 (epidermal growth factor receptor pathway substrate 15 like 1)
- EXOC3 (exocyst complex component 3)
- EXOC4 (exocyst complex component 4)
- GBF1 (golgi brefeldin A resistant guanine nucleotide exchange factor 1)
- GOLGA4 (golgin A4)
- HDAC6 (histone deacetylase 6)
- HNF4A (hepatocyte nuclear factor 4 alpha)
- HTRA2 (HtrA serine peptidase 2)
- KIF23 (kinesin family member 23)
- MAP2K1 (mitogen-activated protein kinase kinase 1)
- MAX (MYC associated transcriptional regulator X)
- MYC (MYC proto-oncogene, bHLH transcription factor)
- OFD1 (OFD1 centriole and centriolar satellite protein)
- PLK1 (polo like kinase 1)
- RAB8A (RAB8A, member RAS oncogene family)
- RACK1 (receptor for activated C kinase 1)
- RASSF2 (Ras association domain family member 2)
- RNF41 (ring finger protein 41)
- SIRT7 (sirtuin 7)
- STK3 (serine/threonine kinase 3)
- STK4 (serine/threonine kinase 4)
- TAF1 (TATA-box binding protein associated factor 1)
- UBC (ubiquitin C)
- UBE2D1 (ubiquitin conjugating enzyme E2 D1)
- USP8 (ubiquitin specific peptidase 8)
- VAV2 (vav guanine nucleotide exchange factor 2)
- VCL (vinculin)
